Gene set: CDK4
Species: Homo sapiens
Database: Harmonizome dataset Kinase Library Serine Threonine Kinome Atlas
Description: cyclin-dependent kinase 4. The protein encoded by this gene is a member of the Ser/Thr protein kinase family. This protein is highly similar to the gene products of S. cerevisiae cdc28 and S. pombe cdc2. It is a catalytic subunit of the protein kinase complex that is important for cell cycle G1 phase progression. The activity of this kinase is restricted to the G1-S phase, which is controlled by the regulatory subunits D-type cyclins and CDK inhibitor p16(INK4a). This kinase was shown to be responsible for the phosphorylation of retinoblastoma gene product (Rb). Mutations in this gene as well as in its related proteins including D-type cyclins, p16(INK4a) and Rb were all found to be associated with tumorigenesis of a variety of cancers. Multiple polyadenylation sites of this gene have been reported. [provided by RefSeq, Jul 2008] (NCBI Entrez Gene Database, 1019)
Set type: kinase
Association: substrate-kinase associations from high-thorughput phosphoproteomics data
Measurement: protein phosphorylation by PSPA

Genes (100):
MKI67, KALRN, HTT, ARHGEF1, FGD4, ZCCHC7, ARHGEF40, CRTC1, ZZEF1, DNM3, BOP1, SON, PPFIA1, ATXN2, CRY2, LBR, KMT2B, CACNA1H, SLBP, CBARP, PERM1, PROB1, THRAP3, SGPP1, SRSF1,
SRSF2, PLEKHA6, BAZ2A, ORC1, HIVEP1, HIVEP3, BEST3, MYC, CCDC137, RBL1, RBL2, PLEKHA4, RAB11FIP2, TNFRSF1A, P2RY2, TANC2, MICAL3, PRKAG2, E2F4, TRIO, RAB4A, MPRIP, NKX2-4, CDC6, MDC1,
MAP1A, UHRF1, RB1, MAP3K11, ZC3H13, APC, GAB1, AKIRIN2, AKIRIN1, SRRM2, DYNC1LI1, AUTS2, WDR47, RPS6KB2, GAS2L1, TBKBP1, ERF, RPAIN, WNK3, SCNN1A, EFHD2, LMOD2, PROSER3, RPS6KB1, SCAF11,
NPAT, KIF1C, MED9, TPR, CENPT, BRME1, MAP2K1, CAMSAP3, SPEN, SPEG, CIT, PRC1, SCNM1, MMP14, REV3L, PRP4K, FRS2, TAF4, LSR, FOXO1, NFAT5, MSL3, MYCN, RBM8A, TNS3
